VC neuron
Caenorhabditis elegans, Alliance of Genome Resources curated wild-type expression

Neuron class of six motoneurons in the ventral cord, which innervate ventral body muscles and the vm2 muscles of the vulva.

Identifier: WBbt:0005304
Parent terms: is a ventral cord neuron; is a motor neuron; is a hermaphrodite-specific anatomical entity; is a cholinergic neuron; part of egg-laying apparatus
Child terms with annotated genes: VC6 (33); VC5 (46); VC4 (46); VC3 (35); VC2 (34); VC1 (34)

Genes expressed here (32):
- acc-4 (Acetylcholine-gated ion channel acc-4;Ligand-Gated ion Channel): (Nematoda Life Stage, in situ reporter) PMID:17612406
- cdh-3 (Cadherin-3): (Nematoda Life Stage, in situ reporter) PMID:9012534
- clh-3 (Chloride channel protein;Chloride channel protein clh-3): (Nematoda Life Stage, in situ reporter) PMID:11078724
- egl-18 (Putative transcription factor egl-18): (Nematoda Life Stage, in situ reporter) PMID:12399309
- frpr-18 (FMRFamide peptide receptor frpr-18): (Nematoda Life Stage, in situ reporter) PMID:27585848
- gab-1 (Gamma-aminobutyric acid receptor subunit beta): (Nematoda Life Stage, in situ reporter) PMID:27740909
- gei-8 (Nuclear receptor corepressor 1): (Nematoda Life Stage, in situ reporter) PMID:23484030
- glb-1 (Globin-like protein): (Nematoda Life Stage, in situ reporter) PMID:18844991
- glb-13 (Globin-related protein glb-13): (Nematoda Life Stage, in situ reporter) PMID:18844991
- glb-14 (Globin domain-containing protein): (Nematoda Life Stage, in situ reporter) PMID:18844991
- glb-20 (GLOBIN domain-containing protein): (Nematoda Life Stage, in situ reporter) PMID:18844991
- glb-9 (Globin domain-containing protein;Globin-like protein 9): (Nematoda Life Stage, in situ reporter) PMID:18844991
- glr-5 (GLutamate Receptor family (AMPA)): (Nematoda Life Stage, in situ reporter) PMID:11222641
- hlh-3 (Helix-loop-helix protein 3): (Nematoda Life Stage, in situ reporter) PMID:18586090
- ida-1 (Receptor-type tyrosine-protein phosphatase-like ida-1): (L4.8 larva Ce, in situ reporter) PMID:29891728; (L4.7 larva Ce, in situ reporter) PMID:29891728; 2 more
- ife-4 (Eukaryotic translation initiation factor 4E-4): (Nematoda Life Stage, in situ reporter) PMID:15601834
- lgc-37 (Ligand-Gated ion Channel): (Nematoda Life Stage, in situ reporter) PMID:27740909
- lin-11 (Protein lin-11): (Nematoda Life Stage, in situ reporter) PMID:12736204; (Nematoda Life Stage, in situ reporter) PMID:11546744; 1 more
- nck-1 (NCK (Non-Catalytic region of tyrosine Kinase) adaptor protein family): (Nematoda Life Stage, in situ reporter) PMID:21443870
- ntc-1 (Nematocin): (Nematoda Life Stage, in situ reporter) PMID:23112335
- plr-1 (putative E3 ubiquitin-protein ligase plr-1): (Nematoda Life Stage, in situ reporter) PMID:25448694; (Nematoda Life Stage, in situ reporter) PMID:24401370
- ser-7 (G-protein coupled receptors family 1 profile domain-containing protein): (Nematoda Life Stage, in situ reporter) PMID:37055179
- sra-11 (Serpentine receptor class alpha-11): (Nematoda Life Stage, in situ reporter) PMID:15177025
- srb-16 (Serpentine receptor class beta-16): (Nematoda Life Stage, in situ reporter) PMID:29293491
- unc-3 (Transcription factor unc-3): (Nematoda Life Stage, immunohistochemistry) PMID:9502737
- unc-32 (V-type proton ATPase 116 kDa subunit a 1): (Nematoda Life Stage, in situ reporter) PMID:11110798
- unc-4 (Homeobox protein unc-4): (Nematoda Life Stage, in situ reporter) PMID:7555714; (Nematoda Life Stage, in situ reporter) PMID:14580339; 1 more
- unc-40 (Netrin receptor unc-40): (Nematoda Life Stage, in situ reporter) PMID:8861903
- unc-63 (Acetylcholine receptor subunit alpha-type unc-63): (Nematoda Life Stage, in situ reporter) PMID:15280391
- unc-7 (Innexin;Innexin unc-7): (Nematoda Life Stage, in situ reporter) PMID:19621339; (Nematoda Life Stage, in situ reporter) PMID:19432959
- unc-9 (Innexin;Innexin unc-9): (Nematoda Life Stage, in situ reporter) PMID:19621339
- zag-1 (Zinc finger E-box-binding homeobox protein zag-1): (Nematoda Life Stage, in situ reporter) PMID:30291162

Further genes annotated to more specific terms (44):
- vang-1 (Vang-like protein)
- ceh-38 (Homeobox protein ceh-38;One cut domain family member)
- ceh-48 (One cut domain family member)
- ceh-74 (Homeobox domain-containing protein)
- ceh-82 (Homeobox domain-containing protein)
- ceh-41 (Homeobox domain-containing protein)
- ceh-30 (Homeobox protein ceh-30)
- ceh-44 (Homeobox protein cut-like ceh-44)
- ceh-58 (Homeobox domain-containing protein)
- cho-1 (High-affinity choline transporter 1)
- nsy-7 (Transcription factor nsy-7)
- cat-1 (Major facilitator superfamily (MFS) profile domain-containing protein)
- ceh-21 (Homeobox protein ceh-21)
- ceh-39 (Homeobox protein ceh-39)
- acr-14 (AcetylCholine Receptor)
- ceh-88 (Homeobox domain-containing protein)
- ceh-13 (Homeobox protein ceh-13)
- dsh-1 (DiSHevelled related)
- ceh-89 (Homeodomain-only protein)
- nhr-60 (Nuclear hormone receptor family member nhr-60)
- kcnl-1 (Calmodulin-binding domain-containing protein)
- flp-11 (SPLDEEDFAPESPLQ-amide)
- lin-41 (Protein lin-41)
- gon-1 (A disintegrin and metalloproteinase with thrombospondin motifs gon-1;Peptidase M12B domain-containing protein)
- nlp-7 (Neuropeptide-like protein 7)
- grk-2 (G protein-coupled receptor kinase 2)
- ceh-20 (Homeobox protein ceh-20)
- unc-17 (Vesicular acetylcholine transporter unc-17)
- lin-39 (Homeobox protein lin-39)
- pag-3 (Zinc finger protein GFI1 homolog pag-3)
- mab-5 (Homeobox protein mab-5)
- cca-1 (Voltage-dependent T-type calcium channel subunit alpha)
- vab-7 (Homeobox protein vab-7)
- ptc-3 (Protein patched homolog 3)
- ptps-1 (Putative 6-pyruvoyl tetrahydrobiopterin synthase)
- ptl-1 (Microtubule-associated protein)
- fntb-1 (Protein farnesyltransferase subunit beta)
- unc-62 (Homeobox protein unc-62)
- fkh-8 (Forkhead box protein pes-1)
- ceh-100 (Homeobox domain-containing protein)
- top-1 (DNA topoisomerase 1)
- exc-7 (RRM domain-containing protein)
- prkl-1 (LIM zinc-binding domain-containing protein)
- coq-8 (Atypical kinase coq-8, mitochondrial)
